# SERTINDOLE

Organism: Homo sapiens
Source: Enrichr library DGIdb Drug Targets 2024
Set type: protein targets of a drug or compound
Resource: https://dgidb.org/

Genes (9):
- KCNH2 (potassium voltage-gated channel subfamily H member 2)
- ADRA1B (adrenoceptor alpha 1B)
- HTR6 (5-hydroxytryptamine receptor 6)
- DRD2 (dopamine receptor D2)
- HTR2A (5-hydroxytryptamine receptor 2A)
- ADRA1A (adrenoceptor alpha 1A)
- AR (androgen receptor)
- ADRA1D (adrenoceptor alpha 1D)
- HTR2C (5-hydroxytryptamine receptor 2C)
